Organism: Homo sapiens
Source: Harmonizome dataset Pathway Commons Protein-Protein Interactions
Set type: interacting protein
Association: protein-protein associations from low-throughput or high-throughput protein-protein interaction data
Measurement: association by data aggregation

Genes (13):
- CSNK2A1 (casein kinase 2 alpha 1)
- CSNK2A2 (casein kinase 2 alpha 2)
- CSNK2B (casein kinase 2 beta)
- CTNND1 (catenin delta 1)
- CTNND2 (catenin delta 2)
- EGFR (epidermal growth factor receptor)
- ERBB2 (erb-b2 receptor tyrosine kinase 2)
- ERBB3 (erb-b2 receptor tyrosine kinase 3)
- ERBB4 (erb-b2 receptor tyrosine kinase 4)
- FER (FER tyrosine kinase)
- FYN (FYN proto-oncogene, Src family tyrosine kinase)
- PTPN1 (protein tyrosine phosphatase non-receptor type 1)
- SRC (SRC proto-oncogene, non-receptor tyrosine kinase)

Gene set: PCDHGB7
protocadherin gamma subfamily B, 7. This gene is a member of the protocadherin gamma gene cluster, one of three related clusters tandemly linked on chromosome five. These gene clusters have an immunoglobulin-like organization, suggesting that a novel mechanism may be involved in their regulation and expression. The gamma gene cluster includes 22 genes divided into 3 subfamilies. Subfamily A contains 12 genes, subfamily B contains 7 genes and 2 pseudogenes, and the more distantly related subfamily C contains 3 genes. The tandem array of 22 large, variable region exons are followed by a constant region, containing 3 exons shared by all genes in the cluster. Each variable region exon encodes the extracellular region, which includes 6 cadherin ectodomains and a transmembrane region. The constant region exons encode the common cytoplasmic region. These neural cadherin-like cell adhesion proteins most likely play a critical role in the establishment and function of specific cell-cell connections in the brain. Alternative splicing has been described for the gamma cluster genes. [provided by RefSeq, Jul 2008] (NCBI Entrez Gene Database, 56099)
Link: http://www.ncbi.nlm.nih.gov/gene/56099
